# AU565

Organism: Homo sapiens
Source: Harmonizome dataset Sanger Dependency Map Cancer Cell Line Proteomics
Set type: cell line
Association: gene-cell line associations by differential expression of genes across cell lines
Measurement: protein expression by mass spectrometry

Higher abundance (100):
- ACAA1 (acetyl-CoA acyltransferase 1)
- ACSL1 (acyl-CoA synthetase long chain family member 1)
- AIM2 (absent in melanoma 2)
- ALDH2 (aldehyde dehydrogenase 2 family member)
- ARFIP2 (ARF interacting protein 2)
- ASB6 (ankyrin repeat and SOCS box containing 6)
- ASS1 (argininosuccinate synthase 1)
- ATAD2 (ATPase family AAA domain containing 2)
- BCAS1 (brain enriched myelin associated protein 1)
- CAMK2G (calcium/calmodulin dependent protein kinase II gamma)
- CCDC12 (coiled-coil domain containing 12)
- CDK12 (cyclin dependent kinase 12)
- COMTD1 (catechol-O-methyltransferase domain containing 1)
- COQ7 (coenzyme Q7, hydroxylase)
- COQ9 (coenzyme Q9)
- CPNE3 (copine 3)
- CPS1 (carbamoyl-phosphate synthase 1)
- CXorf38 (chromosome X open reading frame 38)
- CYB5R1 (cytochrome b5 reductase 1)
- CYCS (cytochrome c, somatic)
- DCXR (dicarbonyl and L-xylulose reductase)
- DDX19A (DEAD-box helicase 19A)
- DECR1 (2,4-dienoyl-CoA reductase 1)
- DERL1 (derlin 1)
- DHCR24 (24-dehydrocholesterol reductase)
- DHRS13 (dehydrogenase/reductase 13)
- DHRS2 (dehydrogenase/reductase 2)
- DLAT (dihydrolipoamide S-acetyltransferase)
- DNAJA3 (DnaJ heat shock protein family (Hsp40) member A3)
- ECI1 (enoyl-CoA delta isomerase 1)
- ERBB2 (erb-b2 receptor tyrosine kinase 2)
- ERCC4 (ERCC excision repair 4, endonuclease catalytic subunit)
- FAR1 (fatty acyl-CoA reductase 1)
- FASN (fatty acid synthase)
- FERMT2 (FERM domain containing kindlin 2)
- G6PD (glucose-6-phosphate dehydrogenase)
- GDPD3 (glycerophosphodiester phosphodiesterase domain containing 3)
- GFER (growth factor, augmenter of liver regeneration)
- GHDC (GH3 domain containing)
- GM2A (ganglioside GM2 activator)
- GPD1L (glycerol-3-phosphate dehydrogenase 1 like)
- HACL2 (2-hydroxyacyl-CoA lyase 2)
- HARS2 (histidyl-tRNA synthetase 2, mitochondrial)
- HK2 (hexokinase 2)
- HSD17B10 (hydroxysteroid 17-beta dehydrogenase 10)
- IBA57 (iron-sulfur cluster assembly factor IBA57)
- IDH3G (isocitrate dehydrogenase (NAD(+)) 3 non-catalytic subunit gamma)
- IGF1R (insulin like growth factor 1 receptor)
- IMPDH1 (inosine monophosphate dehydrogenase 1)
- KRT2 (keratin 2)
- LACTB2 (lactamase beta 2)
- LOC100129924
- MAL2 (mal, T cell differentiation protein 2)
- MDH2 (malate dehydrogenase 2)
- MED1 (mediator complex subunit 1)
- MIEN1 (migration and invasion enhancer 1)
- MRPS22 (mitochondrial ribosomal protein S22)
- MRPS28 (mitochondrial ribosomal protein S28)
- MRPS34 (mitochondrial ribosomal protein S34)
- MRPS5 (mitochondrial ribosomal protein S5)
- MTA3 (metastasis associated 1 family member 3)
- NBN (nibrin)
- NDRG3 (NDRG family member 3)
- NDUFB9 (NADH:ubiquinone oxidoreductase subunit B9)
- NIT1 (nitrilase 1)
- NVL (nuclear VCP like)
- PC (pyruvate carboxylase)
- PDHA1 (pyruvate dehydrogenase E1 subunit alpha 1)
- PHF3 (PHD finger protein 3)
- PI4KB (phosphatidylinositol 4-kinase beta)
- POFUT2 (protein O-fucosyltransferase 2)
- POLD1 (DNA polymerase delta 1, catalytic subunit)
- POR (cytochrome p450 oxidoreductase)
- PRKCD (protein kinase C delta)
- RAB5C (RAB5C, member RAS oncogene family)
- RBM28 (RNA binding motif protein 28)
- RMDN1 (regulator of microtubule dynamics 1)
- RNF114 (ring finger protein 114)
- RNPEP (arginyl aminopeptidase)
- SELENBP1 (selenium binding protein 1)
- SLC25A1 (solute carrier family 25 member 1)
- SND1 (staphylococcal nuclease and tudor domain containing 1)
- STAT3 (signal transducer and activator of transcription 3)
- SUSD2 (sushi domain containing 2)
- TGFBR2 (transforming growth factor beta receptor 2)
- THEM6 (thioesterase superfamily member 6)
- TIMM10 (translocase of inner mitochondrial membrane 10)
- TMEM165 (transmembrane protein 165)
- TMEM65 (transmembrane protein 65)
- TPD52 (tumor protein D52)
- TRAP1 (TNF receptor associated protein 1)
- TRIM3 (tripartite motif containing 3)
- TUFM (Tu translation elongation factor, mitochondrial)
- TXLNG (taxilin gamma)
- UQCC2 (ubiquinol-cytochrome c reductase complex assembly factor 2)
- VWA8 (von Willebrand factor A domain containing 8)
- WDR55 (WD repeat domain 55)
- ZFC3H1 (zinc finger C3H1-type containing)
- ZMAT2 (zinc finger matrin-type 2)
- ZNF800 (zinc finger protein 800)

Lower abundance (97):
SF3B5 RNF7 EDC3 HOMER1 RBM15B BCAR1 PACSIN3 SLC6A3 KANK1 BLOC1S1 GTF3C3 MVD PTDSS2 RPP25 PHC1 ICAM1 CUTC LOC105376797 PIK3C2B PALM2AKAP2 TRIM4 DIMT1 RPP14 EXOC6B RFX5
CD44 TCF12 AURKB RCN1 HLA-A BSDC1 HNRNPA0 GSTP1 ZNF706 POLR2K TNS1 UBL7 KIF11 TRIM65 RAP2B PPWD1 TXNDC15 DEGS1 TERF2 LOC100653005 TUBB6 GPX1 SPATA20 MED20 SDF2
BASP1 CORO1C TAF15 EMC8 SPC24 TRAF2 NNT ESRP1 BAG2 CHMP1B BCL7A MYO1E ATAT1 AKR1C2 ZCCHC8 STRN4 RP2 NME7 NECAP2 FBXO7 ZNHIT2 COL10A1 AKT2 RFC1 KRI1
SDCBP ARMCX4 RUFY2 CYFIP2 PTPRJ CLASP1 L1CAM MGAT5 PRPSAP1 TNPO3 CA9 TOX4 RNF2 MACF1 CUL4B PWP1 IFT27 C15orf62 CALR ZNF318 PIK3R4 MET

Link: https://cellmodelpassports.sanger.ac.uk/passports/SIDM00898
